# HOXA3 (homeobox A3)

Organism: Homo sapiens
Source: ChEA3 tissue library, hematopoietic
Content: genes co-expressed with the factor in samples of this tissue

Co-expressed genes (300):
NDUFB9P3, TRBV24OR9-2, RP11-521C10.1, SGSM2, SEPTIN7P3, HOXA5, HOXA6, C9orf43, EIF5P1, RPL7P36, UIMC1, RP11-457K10.2, IFT43, GPRASP2, RPL35AP4, PURG, TARBP1, RPL7P53, EIF1P5, RAB4B-EGLN2, ZNF519P4, SEPTIN7P2, FAM30C, GPR75-ASB3, CALM2P1,
CD164, MAP9, PCBP2P3, RP11-829H16.1, ATP8A2, RP11-810F22.1, HOXA9, RP11-104G3.2, RP5-1147A1.2, LRRC63, HOXA10, IGHVIII-67-4, RPL24P4, KCTD10, TCEAL4, HOXB3, RPL31P1, SPINK2, XXBAC-BPGBPG34I8.1, RPL7P33, RP4-669P10.19, BEX4, NKAPP1, ADAM28, RP11-232L2.1,
CLK3P2, AASS, GLYATL1P4, RPL7P10, RPL12P8, REV3L, AC068533.7, RP11-432M8.19, AC110615.1, ZC3H12B, FAM30B, RPL7P37, HLF, RP11-727A23.8, HNRNPDLP2, EGFEM1P, SLC51A, RPL7P26, RP11-40H19.1, NCBP3, RNF212, PREX2, AGO3, RFX8, RP11-15J10.1,
RP11-578F21.2, CCDC136, CPNE8, RPL7P6, IGBP1, TRMT10B, FOS, RP11-277I20.2, TCF23, ATP8B4, IGSF10, RP11-829H16.2, TRIM60P17, RPL21P11, PSMD14, RP11-21C4.4, ZNF329, RRM2P3, C10orf88, TAOK3, NECTIN4, RPS3AP26, RP11-382B18.5, RP11-778D9.4, NIPAL1,
POP5, LUC7L3, MPZL2, EEF1A1P19, ANAPC4, ORAI1, ADAMTS7P4, MUM1, RPL7P23, PBX3, FAM86LP, NKAIN2, PTPRM, DMRTC1, RPL3, SRSF6, EEF1A1P13, RPS18, RP11-1085N6.1, GLYATL1B, WDR19, RPL35AP21, CTD-2192J16.15, RPL5P18, RPL7P9,
PIGR, RPL15, HOPX, MPHOSPH9, SAMD7, RPL7P50, EEF1A1P11, CLIC6, NRIP1, EDAR, MEIS1, WBP1LP1, CYP3A43, RP11-16E18.1, RP11-592N21.1, ZNF250, RP3-455H14.1, MTCO1P18, RP1-278E11.3, MERTK, AC103563.5, AL138706.1, RP1-20I3.3, NOXRED1, RPS3AP6,
EPS8L2, RPL4P5, RP11-403D15.1, IGBP1P4, BTF3P9, DDX18P5, RP11-191A15.4, STYK1, TRMT13, RP4-604A21.1, EEF1B2P6, EEF1A1P22, MIA-RAB4B, LHX3, SPAG16, ZNF575, ADGRG6, RP13-122B23.9, SDAD1P1, NIPAL2, SPAAR, ZNF630, CILK1, AC055876.1, ZNF886P,
AC010468.1, CEP70, PPM1H, KANSL1L, CSDC2, SH3GL1P2, RPL12P17, CD69, RP11-407P2.1, DMRTC1B, RP11-210K20.6, IGHJ2P, ANXA2R, POPDC1, PRKG2, MAS1, MCTP1, DLGAP1, GOLGA8R, PABPC1L, RPGRIP1, AC006386.1, AC012005.1, HAP1, SULT1C4,
RAB3D, BCLAF3, MYLKP1, RP11-125F14.2, IMPACT, AC005014.5, RPL13AP25, SOX5P1, CARMIL1, ZNF528, GNG10P1, RP11-79E3.1, PRKCZ, TCEAL2, EEF1A1, PRAP1, DACH1, CTD-2554C21.2, RP11-16F15.2, EEF1A1P6, CSTL1, RP11-532L16.1, RPL3P7, MCMDC2, LMX1B,
TPTE2, SGPP2, ENPP7P10, IL12A, RASGEF1B, RP13-585F24.1, FOSB, KRTAP13-2, DYDC2, ASGR1, MRPL35P2, CFH, RPS3AP5, GYG2P1, ATG10, HOOK2, CARD8, RP11-8J23.1, EEF1A1P8, RPL37P25, TXNP6, RPL7P61, RPL7P44, ATXN7L3B, DHRS7,
EEF1A1P14, RP11-9D8.1, CCDC40, SLC17A5, HTR7P1, AKAP7, GPS2P2, RP11-344H11.5, AC104308.2, HSP90AB3P, C1RL, SKIDA1, SPDL1, VGLL4, RP1-89D4.1, RP1-177A13.1, SCML4, SLC12A8, HOXA7, TMBIM7P, SLC30A2, IDS, LCA5L, RMND1, RP11-546B8.3,
FBXW4, LONP2, TTBK2, PRDM16, FAIM, XYLT2, GATAD1, PCDHGA9, MSRB3, HSD17B13, RP11-69L16.5, RP11-617J18.1, EPGN, PRKAG2, RARRES2P11, ZNF835, AC009517.2, SULT2A1, SLC35D4, SATB1, TTC24, RPL41, C1QL2, BEX1, SYT16
